# Trichocytes

Organism: Homo sapiens
Source: Enrichr library PanglaoDB Augmented 2021
Set type: marker genes of a cell type
Resource: https://panglaodb.se/

Genes (103):
ABCA12, ADGRF4, ADGRG6, AJUBA, ALOXE3, AP1M2, ARHGEF16, B3GNT3, BAIAP2L1, C19orf33, CARD10, CCNO, CDSN, CHMP4C, CLDN4, DKK1, DMKN, DSG2, DSG4, DSP, EDN2, EPHA2, EPN3, EPS8L2, ESRP1,
EVPL, FERMT1, FGFBP1, FOXA1, GJB3, GPR39, GPR87, GPRC5A, GRB7, GRHL3, HNRNPA1P33, HOXC11, HOXC13, HR, IGFL1, IL22RA1, ITGA3, ITGB4, KLF5, KPNA7, KRT15, KRT16, KRT17, KRT18, KRT19,
KRT32, KRT37, KRT6A, KRT6B, KRT7, KRT8, KRT80, KRT81, KRT83, KRT86, KRT87P, LAD1, LAMA3, LAMB3, LAMC2, LRRC8E, MCIDAS, MISP, MST1R, NTF4, PADI1, PADI3, PAX9, PERP, PKP3,
PPP1R13L, PSORS1C1, RAET1G, RAET1L, RHOD, RHOV, RIPK4, S100A14, S100A16, S100A2, SACK1B, SACK1H, SDC1, SERPINB5, SFN, SP6, SULT2B1, TFAP2A, TFAP2C, TMEM184A, TMEM54, TNS4, TRIM16, TRIM29, TSPAN1,
TUFT1, WNT7B, WWC1
